ArgR iModulon
Mycobacterium tuberculosis H37Rv, iModulonDB, dataset modulome

Regulator: argR
Function: Transcription factor that regulates the L-arginine biosynthesis pathways
Category: Amino Acids
Overlap with the known regulon: precision 88%, recall 78%
Method: independent component analysis of an RNA expression compendium
Expression variance explained: 0.44%

Member genes:
- argC (Rv1652): N-acetyl-gamma-glutamyl-phoshate reductase [Amino acid transport and metabolism]
- argJ (Rv1653): bifunctional glutamate N-acetyltransferase/amino-acid acetyltransferase [Amino acid transport and metabolism]
- argB (Rv1654): acetylglutamate kinase [Amino acid transport and metabolism]
- argD (Rv1655): acetylornithine aminotransferase [Amino acid transport and metabolism]
- argF (Rv1656): ornithine carbamoyltransferase [Amino acid transport and metabolism]
- argR (Rv1657): arginine repressor [Transcription]
- argG (Rv1658): argininosuccinate synthase [Amino acid transport and metabolism]
- argH (Rv1659): argininosuccinate lyase [Amino acid transport and metabolism]
- ald (Rv2780): L-alanine dehydrogenase [Energy production and conversion]
